# positive regulation of rRNA processing

Organism: Canis lupus familiaris
Source: Gene Ontology annotations
Aspect: biological process
Evidence codes: IBA biological aspect of ancestor; IEA electronic annotation

Any process that activates or increases the frequency, rate or extent of rRNA processing.

Genes annotated directly (1):
- WDR75 (WD repeat domain 75): involved in, IBA; IEA

Genes annotated directly: involved in, IEA (5):
BUD23, HEATR1, RIOK1, TRMT112, WDR43

Identifier: GO:2000234
Parent terms: is a positive regulation of RNA metabolic process; is a regulation of rRNA processing
Regulates: positively regulates rRNA processing
